GO term: RNA polymerase II C-terminal domain binding
Species: Rattus norvegicus
Database: Gene Ontology annotations
Description: Binding to the C-terminal domain (CTD) of the largest subunit of RNA polymerase II. The CTD is comprised of repeats of a heptapeptide with the consensus sequence YSPTSPS. The number of repeats varies with the species and a minimum number of repeats is required for RNAP II function.
Identifier: GO:0099122
Synonyms: RNAP II C-terminal binding
Parent terms: is a RNA polymerase II complex binding
Child terms with annotated genes: RNA polymerase II C-terminal domain phosphoserine binding (5)
Aspect: molecular function
Evidence codes: IBA biological aspect of ancestor; IEA electronic annotation; ISO sequence orthology; ISS sequence or structural similarity

Genes annotated directly (7):
- Pcif1 (phosphorylated CTD interacting factor 1): enables, IEA; ISO
- Rprd2 (regulation of nuclear pre-mRNA domain containing 2): enables, IEA
- Rprd1a (regulation of nuclear pre-mRNA domain containing 1A): enables, IEA
- Scaf1 (SR-related CTD-associated factor 1): enables, IBA; IEA; ISO
- Hnrnpu (heterogeneous nuclear ribonucleoprotein U): enables, ISS; ISO
- Rprd1b (regulation of nuclear pre-mRNA domain containing 1B): enables, IEA
- Brd4 (bromodomain containing 4): enables, ISO

Further genes annotated to more specific terms (4):
Leo1 Rtf1 Scaf8 Scaf4
